Organism: Caenorhabditis elegans
Source: Alliance of Genome Resources curated wild-type expression

Genes expressed here (3):
- ten-1 (EGF-like domain-containing protein;Teneurin-1;Tox-GHH domain-containing protein): (Nematoda Life Stage, in situ reporter) PMID:15936327
- egl-18 (Putative transcription factor egl-18): (Nematoda Life Stage, in situ reporter) PMID:11532911
- elt-6 (Transcription factor elt-6): (Nematoda Life Stage, in situ reporter) PMID:11532911

Structure: ABprappaap
embryonic cell
Identifier: WBbt:0005953
Parent terms: is a embryonic cell
